# Negative Regulation of Extrinsic Apoptotic Signaling Pathway (GO:2001237)

Organism: Homo sapiens
Source: Enrichr library GO Biological Process 2026
Set type: genes annotated to a Gene Ontology biological process
Resource: http://www.geneontology.org/

Genes (73):
- HSPA1B (heat shock protein family A (Hsp70) member 1B)
- CSF2 (colony stimulating factor 2)
- TNFAIP3 (TNF alpha induced protein 3)
- AKT1 (AKT serine/threonine kinase 1)
- SERPINE1 (serpin family E member 1)
- ARHGEF2 (Rho/Rac guanine nucleotide exchange factor 2)
- PEA15 (proliferation and apoptosis adaptor protein 15)
- EYA3 (EYA transcriptional coactivator and phosphatase 3)
- ITGA6 (integrin subunit alpha 6)
- BMP5 (bone morphogenetic protein 5)
- RFFL (ring finger and FYVE like domain containing E3 ubiquitin protein ligase)
- FGA (fibrinogen alpha chain)
- THBS1 (thrombospondin 1)
- FGB (fibrinogen beta chain)
- PHIP (PHIP subunit of CUL4-Ring ligase complex)
- SCRT2 (scratch family transcriptional repressor 2)
- BCL2 (BCL2 apoptosis regulator)
- BMP4 (bone morphogenetic protein 4)
- BCL2L1 (BCL2 like 1)
- GRINA (glutamate ionotropic receptor NMDA type subunit associated protein 1)
- GDNF (glial cell derived neurotrophic factor)
- NRG1 (neuregulin 1)
- ACVR1 (activin A receptor type 1)
- HSPA1A (heat shock protein family A (Hsp70) member 1A)
- SNAI2 (snail family transcriptional repressor 2)
- IL1B (interleukin 1 beta)
- TCF7L2 (transcription factor 7 like 2)
- GSK3B (glycogen synthase kinase 3 beta)
- RIPK1 (receptor interacting serine/threonine kinase 1)
- FAIM2 (Fas apoptotic inhibitory molecule 2)
- FAIM (Fas apoptotic inhibitory molecule)
- SIAH2 (siah E3 ubiquitin protein ligase 2)
- GPX1 (glutathione peroxidase 1)
- CFLAR (CASP8 and FADD like apoptosis regulator)
- MCL1 (MCL1 apoptosis regulator, BCL2 family member)
- IFI6 (interferon alpha inducible protein 6)
- NOS3 (nitric oxide synthase 3)
- UNC5B (unc-5 netrin receptor B)
- EYA1 (EYA transcriptional coactivator and phosphatase 1)
- MAP2K5 (mitogen-activated protein kinase kinase 5)
- TNF (tumor necrosis factor)
- SRC (SRC proto-oncogene, non-receptor tyrosine kinase)
- SH3RF1 (SH3 domain containing ring finger 1)
- RNF34 (ring finger protein 34)
- DDX3X (DEAD-box helicase 3 X-linked)
- RELA (RELA proto-oncogene, NF-kB subunit)
- LGALS3 (galectin 3)
- TMBIM1 (transmembrane BAX inhibitor motif containing 1)
- SCG2 (secretogranin II)
- EYA2 (EYA transcriptional coactivator and phosphatase 2)
- KLF4 (KLF transcription factor 4)
- GATA1 (GATA binding protein 1)
- EYA4 (EYA transcriptional coactivator and phosphatase 4)
- IGF1 (insulin like growth factor 1)
- PF4 (platelet factor 4)
- PSME3 (proteasome activator subunit 3)
- ITGAV (integrin subunit alpha V)
- BIRC6 (baculoviral IAP repeat containing 6)
- HMOX1 (heme oxygenase 1)
- PELI3 (pellino E3 ubiquitin protein ligase family member 3)
- ICAM1 (intercellular adhesion molecule 1)
- GSTP1 (glutathione S-transferase pi 1)
- BRCA1 (BRCA1 DNA repair associated)
- TGFBR1 (transforming growth factor beta receptor 1)
- FGG (fibrinogen gamma chain)
- IL1A (interleukin 1 alpha)
- ZMYND11 (zinc finger MYND-type containing 11)
- TERT (telomerase reverse transcriptase)
- AR (androgen receptor)
- MAPK7 (mitogen-activated protein kinase 7)
- PARK7 (Parkinsonism associated deglycase)
- HTT (huntingtin)
- NOL3 (nucleolar protein 3)
